Organism: Caenorhabditis elegans
Source: WormBase anatomy annotations

Genes expressed here (20):
- unc-40 (Netrin receptor unc-40): WBPaper00002571
- cnd-1 (Neurogenic differentiation factor 1): WBPaper00004409; WBPaper00031983
- egl-18 (Putative transcription factor egl-18): WBPaper00004833
- ceh-13 (Homeobox protein ceh-13): WBPaper00002941; WBPaper00003508; WBPaper00005094
- hcp-3 (Histone H3-like centromeric protein hcp-3): uncertain, WBPaper00005281
- mes-3 (Polycomb protein mes-3): WBPaper00005019
- ceh-16 (Homeobox protein engrailed-like ceh-16): WBPaper00024903
- inx-3 (Innexin-3): WBPaper00005835
- glp-1 (glp-1/Notch intracellular domain): WBPaper00001941
- sdz-33 (F-box associated domain-containing protein sdz-33): WBPaper00024645
- sdz-4 (F-box domain-containing protein): WBPaper00024645
- elt-6 (Transcription factor elt-6): WBPaper00004833
- plp-1 (Transcriptional activator plp-1): WBPaper00032400
- ceh-43 (Homeobox domain-containing protein;Homeobox protein ceh-43): WBPaper00004947
- nhr-2 (Nuclear hormone receptor family member nhr-2): WBPaper00002779
- scc-1 (Sister chromatid cohesion protein 1): WBPaper00005937
- sun-1 (Sun domain-containing protein 1): WBPaper00006526
- mrg-1 (Mortality factor related protein 1): WBPaper00028985
- sdz-36 (SKN-1 Dependent Zygotic transcript): WBPaper00024645
- ten-1 (EGF-like domain-containing protein;Teneurin-1;Tox-GHH domain-containing protein): WBPaper00025239

Structure: ABplap
embryonic cell
Identifier: WBbt:0006096
Parent terms: is a embryonic cell
